microRNA set: otic vesicle morphogenesis (GO:0071600)
Species: Mus musculus
Database: miEAA, GO Annotations indirect mature

microRNAs (5):
mmu-miR-182-5p, mmu-miR-329-3p, mmu-miR-362-3p, mmu-miR-466f-3p, mmu-miR-466i-3p
